PMC9461145-Table1.XLSX-down-CAMK1G CAMK1G
Homo sapiens, Enrichr library Rummagene kinases

Study: PMC9461145
Set type: gene sets mined from supplementary tables of open-access papers
Resource: https://rummagene.com/

Genes (417):
A1BG, ACAD10, ACOT13, ACSL1, ADAM19, ADGRB1, ADH4, ADH7, ADPRHL1, ADRA1B, ADRB2, ADSS1, AFF2, AK1, AKAP1, ALAS1, AMELX, AMELY, ANK1, APOB, AQP8, ARFRP1, ARHGEF37, ART1, ASIC2,
ASTN1, ASZ1, ATP5IF1, ATPAF2, B4GALNT1, B4GALNT4, BAZ2B, BEGAIN, BEX1, BEX2, BMPR1A, BPIFB4, CACNG2, CALML4, CAMK2N1, CAP2, CAPN9, CASP9, CAV3, CBY1, CCDC126, CCR4, CCSER2, CDIP1, CDS1,
CEP128, CEP78, CERKL, CHMP2B, CHRNB2, CKMT1A, CKMT1B, CLPS, CLTB, CMBL, CNR1, COL27A1, COLQ, COQ8A, COQ9, CREBBP, CRYL1, CTNNAL1, CUX2, CUZD1, CYP11A1, CYP7A1, CYP8B1, DCAF4, DCAF4L1,
DCAF4L2, DDAH2, DDT, DDTL, DHRS7C, DMAC2L, DMTN, DNAAF10, DNAJA3, DRP2, DSC2, DSPP, DUSP23, DYNLL2, ECHDC2, EGR4, EHD1, EHD4, EHHADH, ELMOD1, ENSA, ENTPD6, EPDR1, EPHA5, EPHA7,
EPM2AIP1, ERBB2, F8A1, F8A2, F8A3, FABP1, FBXW5, FEM1A, FGF18, FGF3, FGFBP1, FGFR2, FHOD3, FITM2, FLAD1, FLYWCH1, FNDC5, FOXRED1, FTCD, GABARAPL1, GABARAPL3, GABRB2, GAL, GAS1, GATA6,
GATAD1, GBA2, GCOM1, GDF11, GNB5, GPSM1, GRB2, GRM1, GRM8, GSTA1, GSTA2, GSTA3, GSTA5, GTPBP1, GUCY2C, GUCY2D, GYS1, GYS2, H1-3, HAO2, HDAC11, HDAC4, HDDC3, HLF, HRH4,
HS3ST2, HSPB2, HTR3B, IAPP, IGFALS, IL1A, IL2RA, IL7R, IMMT, INPPL1, INTS13, IQSEC1, ISCA1, ITGB1BP2, ITIH4, ITPKB, JPH2, KCNE2, KCNG2, KCNJ11, KCNJ12, KCNJ18, KCNK2, KCNK3, KCNK4,
KDM2A, KIF3C, KIT, KLHL31, KRT19, KRTDAP, KY, LAD1, LAMA2, LCAT, LDHD, LHCGR, LMTK1, LNX1, LRFN2, LRRC14B, LRRC4B, LSAMP, LY6G6C, LYRM9, MACROD1, MAK, MAPK8IP2, MAPRE3, MAPT,
MASP1, MAVS, MBP, MCAT, MCCC1, MCRIP2, MDH1, MFN1, MFRP, MICALL1, MICU2, MIGA1, MIMS1, MIMS2, MINDY2, MMACHC, MORC2, MPC1, MPP4, MRM2, MRPL1, MRPL44, MRPS11, MRPS26, MTFP1,
MTRF1L, MYBPC3, MYF6, MYH13, MYH2, MYH6, MYH7, MYZAP, NALCN, NDUFB8, NDUFS1, NDUFV3, NEFH, NEU3, NEUROD2, NICN1, NIFK, NIPSNAP2, NME4, NPPB, NPRL3, NPTXR, NQO2, NR2F6, NRAP,
NUDT8, NUP58, OCLN, OLIG1, P4HA2, PADI2, PAFAH1B1, PALMD, PAMR1, PANK2, PANK4, PCCA, PCMT1, PDC, PDK2, PDP1, PDP2, PERP, PEX10, PFKM, PGAM2, PGAP4, PGRMC2, PIP, PITPNB,
PITX3, PKNOX2, PLPP7, PLPPR3, PNKD, PNMT, POLR2M, POU2F3, PPARD, PPCDC, PPM1K, PPP1R3C, PPP2R3A, PRKAB2, PRKCE, PRPF3, PTDSS2, PTGDS, PTH2R, PTPN3, PVALB, PXYLP1, RAB3A, RAB40C, RABGAP1,
RAD52, RALGAPA1, RASD2, RASL10B, RBFOX3, RBM7, RCAN2, RD3L, RIMBP2, RNMT, ROBO1, ROBO2, RPL37A, RPL37AP8, RPRM, RREB1, RRP1B, RSPH1, RTL8A, RTL8B, RTL8C, RXYLT1, RYR1, S100A1, SCN4B,
SCN7A, SCN9A, SCNM1, SCTR, SERPINA11, SERPINA6, SERPINH1, SGCA, SH3BP4, SHROOM1, SIRT3, SLC13A4, SLC18A1, SLC18A3, SLC23A3, SLC24A1, SLC25A20, SLC25A27, SLC25A29, SLC2A4, SLC38A3, SLC41A3, SLC45A3, SLC4A4, SLC5A5,
SLC6A15, SMARCC2, SMIM5, SNCB, SORD, SOST, SPARCL1, SPINK8, SRL, SSPN, ST3GAL3, STUB1, STXBP5, SULT1E1, SV2A, SYNJ2, SYNJ2BP, SYP, TAMALIN, TANGO2, TBX3, THRSP, TIMM44, TLX3, TM7SF2,
TMED4, TMEM179, TMEM38A, TMEM45B, TMEM59L, TMEM70, TMEM71, TMLHE, TMOD1, TRDN, TRIM72, TRIM9, TRMU, TRPM3, TTL, TTN, TTR, TUBA8, TWF2, U2AF1L4, UBAC1, UBE2B, UBE2D1, UBL4A, ULK1,
UNC13C, USP2, USP21, USP32, USP6, VAMP2, VASH2, VEPH1, VIPR2, VSNL1, WDR17, WDR59, WIPF3, WNK2, ZFAND4, ZFPM1, ZP3
